Therapeutic Target Database, literature-reported target

Drugs by highest clinical status
Investigative: Hygromycin B (inhibitor)

Function: Exhibits an intrinsic ATPase activity that is stimulated by both 70S ribosomes and 30S ribosomal subunits. Could be involved in protein-chain elongation and in release of deacyl-tRNA from ribosomes after peptide bond synthesis. Stimulates the synthesis of polyphenylalanine in vitro.
Synonyms: Ribosome-associated ATPase; Ribosomal bound ATPase
Gene: Bact rbbA
Target: Bacterial Ribosomal ATPase RbbA (Bact rbbA)
